# C4orf36

Organism: Homo sapiens
Source: miEAA, miRTarBase mature

microRNAs (29):
- hsa-miR-1206
- hsa-miR-122b-5p
- hsa-miR-1238-3p
- hsa-miR-130a-3p
- hsa-miR-130b-3p
- hsa-miR-135b-3p
- hsa-miR-301a-3p
- hsa-miR-301b-3p
- hsa-miR-3121-5p
- hsa-miR-3185
- hsa-miR-3606-3p
- hsa-miR-3666
- hsa-miR-3674
- hsa-miR-4295
- hsa-miR-4473
- hsa-miR-454-3p
- hsa-miR-4671-3p
- hsa-miR-4778-3p
- hsa-miR-513a-3p
- hsa-miR-513c-3p
- hsa-miR-5692a
- hsa-miR-6516-3p
- hsa-miR-670-3p
- hsa-miR-6780a-3p
- hsa-miR-6881-3p
- hsa-miR-7111-3p
- hsa-miR-7156-3p
- hsa-miR-7845-5p
- hsa-miR-877-3p
